Organism: Macaca mulatta
Source: Gene Ontology annotations
Aspect: cellular component
Evidence codes: IBA biological aspect of ancestor; IEA electronic annotation

Genes annotated directly: part of, IEA; IBA (4):
- ATP5F1D
- ATP5F1A
- ATP5PD
- ATP5MC1

Genes annotated directly: part of, IBA; IEA (14):
A0A1D5QMD2, A0A5F7ZJD3, A0A5F8AJS7, ATP5F1B, ATP5MC2, ATP5MC3, ATP5ME, ATP5PB, ATP5PF, ATP6, F7ALL9, LOC699117, LOC706691, LOC707476

Genes annotated directly: part of, IEA (5):
- ATP5F1C
- ATP5F1E
- ATP8
- DONSON (DNA replication fork stabilization factor DONSON)
- F7GMK9

Genes annotated directly: part of, IBA (4):
A0A5F7ZTZ8, ATP5MG, ATP5MJ, F6ZYK2

GO term: proton-transporting ATP synthase complex
A proton-transporting two-sector ATPase complex that catalyzes the phosphorylation of ADP to ATP during oxidative phosphorylation. The complex comprises a membrane sector (F0) that carries out proton transport and a cytoplasmic compartment sector (F1) that catalyzes ATP synthesis by a rotational mechanism; the extramembrane sector (containing 3 a and 3 b subunits) is connected via the d-subunit to the membrane sector by several smaller subunits. Within this complex, the g and e subunits and the 9-12 c subunits rotate by consecutive 120 degree angles and perform parts of ATP synthesis. This movement is driven by the hydrogen ion electrochemical potential gradient.
Identifier: GO:0045259
Synonyms: F1-F0 complex; hydrogen-translocating F-type ATPase complex; hydrogen-transporting ATP synthase complex
Parent terms: is a proton-transporting two-sector ATPase complex; is a cation channel complex; is a respiratory chain complex; is a catalytic complex
